PMC5651844-41467 2017 1173 MOESM5 ESM.xlsx-Down Genes shY2-1-Unnamed 11
Homo sapiens, Enrichr library Rummagene signatures

Study: PMC5651844
Set type: gene sets mined from supplementary tables of open-access papers
Resource: https://rummagene.com/

Labelled down (1440):
AAK1, AARS1, ABCF2, ABCF2-H2BK1, ABHD13, ABL1, ABT1, ACADVL, ACBD3, ACD, ACTB, ACTL6A, ACTN1, ACTN4, ADAT1, ADGRB1, ADGRG6, ADM, ADM2, ADO, ADSS1, AEN, AFAP1, AGAP1, AGER,
AGFG1, AGO2, AHSA1, AK4, AK4P3, AKAP1, AKR1B1, AKT3, ALAS1, ALDH18A1, ALDH1B1, ALS2, ALYREF, AMH, AMPD2, ANKH, ANKLE1, ANKMY1, ANKRD54, ANKS6, ANP32B, ANP32E, ANXA2R, AP1M1, AP3M1,
APEH, APEX2, APLN, APPBP2, ARFGAP1, ARFIP1, ARGLU1, ARHGAP11A, ARHGAP19, ARHGAP22, ARHGAP29, ARHGAP31, ARHGDIB, ARHGEF10, ARHGEF19, ARHGEF2, ARID2, ARIH2, ARL2BP, ARL6, ARMC10, ARPC2, ASB1, ASIC3, ASNS,
ASNSD1, ATAD5, ATF1, ATF2, ATF4, ATG13, ATN1, ATP1B1, ATP2A1, ATP2C1, ATP5MC3, ATPAF1, ATXN2, AXIN1, AXL, BACE1, BANF1, BARD1, BAZ2A, BBS10, BCAP31, BCAR1, BCL2L1, BCL9L, BECN1,
BEND3, BICRAL, BIRC5, BLM, BMP6, BOD1L1, BOLA3, BRD10, BTBD3, BUD23, BYSL, CA2, CA5B, CABLES2, CACNG6, CACYBP, CALB2, CALML4, CAND1, CANX, CAPNS1, CARM1, CARS1, CASC3, CASP2,
CAV1, CBL, CBLB, CBS, CBX3, CBX5, CCDC150, CCDC57, CCDC7, CCDC71, CCDC74A, CCDC74B, CCDC85C, CCDC86, CCHCR1, CCM2, CCN1, CCN2, CCNA1, CCNB1, CCNI, CCNJ, CCNK, CCNT1, CCT4,
CCT8, CDC20, CDC42EP3, CDC45, CDC50A, CDC6, CDCA3, CDCA4, CDCA5, CDCA7, CDCA8, CDK10, CDK13, CDK5RAP1, CDKAL1, CDT1, CEBPB, CEBPG, CENPM, CENPV, CENPW, CENPX, CEP152, CEP20, CEP57,
CFAP20, CFAP298, CGRRF1, CHAC1, CHAF1A, CHAF1B, CHCHD4, CHML, CHMP1A, CHORDC1, CHRNB1, CHST14, CHSY1, CHSY3, CHTF18, CIPC, CIT, CITED4, CIZ1, CKS1B, CLASP1, CLASRP, CLBA1, CLDN15, CLEC11A,
CLINT1, CLMN, CLOCK, CMTM1, CMTM7, CNNM4, CNOT10, CNOT11, CNOT3, CNOT7, CNOT9, COASY, COL13A1, COL17A1, COL27A1, COL7A1, COPRS, COPZ1, CORO2B, COX19, COX7A2, COX7A2P2, CPAP, CPEB4, CPM,
CPNE7, CPTP, CRCP, CREB3L4, CRIM1, CRIP2, CRK, CRKL, CRLF3, CROCC, CSNK1G1, CSNK1G3, CSNK2A2, CSNK2B, CTBP2, CTDSPL, CTDSPL2, CTNND1, CTPS1, CTR9, CTU2, CTXN1, CYB5B, CYRIB, CYTH1,
DARS2, DAZAP1, DBF4, DCLRE1C, DDAH1, DDIAS, DDIT4, DDN, DDX11, DDX11L8, DDX12P, DDX21, DDX39A, DDX46, DDX56, DERL3, DESI2, DGKE, DHODH, DHX34, DHX37, DIAPH1, DICER1, DKC1, DLC1,
DLST, DLX2, DMAC1, DMC1, DMPK, DMXL1, DNAAF5, DNAJA1, DNAJA3, DNAJB1, DNAJB6, DNAJC11, DNAJC25, DNAJC25-GNG10, DNAJC5, DNMBP, DNMT1, DOCK4, DOCK5, DOK3, DPF1, DPH2, DRAP1, DRC4, DROSHA,
DTL, DTYMK, DUS3L, DUSP23, DUSP6, DVL1, DVL1P1, DVL3, DXO, DYNLT2B, E2F3, E2F4, E2F8, EBNA1BP2, ECE1, EEF1E1, EEF2K, EFHC1, EHD4, EHMT1, EI24, EIF1B, EIF3E, EIF4A3, EIF4E,
EIF4EBP1, EIF4G2, EIF5A, EIF5AL1, EIF5B, EIPR1, ELMO3, ELOVL5, EME1, EMG1, EMP1, ENO1, ENO3, ENTR1, EPM2AIP1, EPS8L1, ERAL1, ERCC6L, ERF, ERFE, ERH, ERLIN2, ERN1, ESPL1, ETS2,
ETV4, ETV6, EXO1, EXOC4, EXOSC2, EXOSC6, EXOSC8, EXTL2, EYA3, EZH2, EZR, FABP5, FABP5P3, FADD, FADS2, FAM167A, FAM168B, FAM20B, FAM217B, FAM222A, FAM53A, FAM91A1, FANCA, FANCD2, FANCE,
FANCG, FANCI, FAR1, FASTKD4, FBL, FBLIM1, FBN2, FBXL18, FBXL3, FBXO11, FBXO17, FBXO27, FBXO43, FBXO9, FBXW11, FCHO1, FDXACB1, FH, FHL1, FHOD1, FHOD3, FIGNL1, FKBP11, FKBP14, FLII,
FLVCR1, FOXD2, FOXJ2, FOXJ3, FOXM1, FOXO3, FOXP4, FOXRED1, FSCN1, FTSJ1, FTSJ3, FUBP1, FUS, FXR1, G0S2, G3BP2, GABRE, GADD45B, GALNT14, GAN, GART, GAS6, GBX2, GCFC2, GEMIN5,
GFOD2, GGA2, GHITM, GID8, GINS1, GINS2, GINS3, GINS4, GLDC, GLUD1, GLUD2, GLUL, GMFB, GMPS, GNAZ, GNB1L, GNB3, GNG11, GNL3, GNPAT, GPD1L, GPN3, GPR180, GRAMD1C, GRK3,
GRPEL1, GRPEL2, GSTP1, GTF2A1, GTF2H2, GTF2H2C, GTF2H2C_2, GTPBP3, GTPBP4, GTSE1, GUCY2C, GXYLT1, H1-0, H1-10, H2AX, HAUS4, HAUS5, HAUS6, HAX1, HCCS, HDAC4, HELLS, HES7, HGH1, HGS,
HIF1A, HIPK2, HJURP, HK2, HMGA1, HMGA2, HMGB1, HMGB3, HNRNPA2B1, HNRNPA3, HNRNPAB, HNRNPD, HNRNPDL, HNRNPH1, HNRNPM, HOMER2, HOXB2, HOXB3, HOXB4, HPDL, HPS3, HS6ST1, HSDL1, HSF1, HSF4,
HSP90AB1, HSP90AB3P, HSPA9, HSPB1, HSPD1, HSPE1, HSPH1, HYAL3, HYCC2, IARS1, ICAM5, ICMT, IDE, IDH1, IDH3B, IER2, IFFO2, IFI27, IFI27L1, IFI27L2, IFNGR2, IFRD1, IFT140, IFT22, IFT38,
IGF1R, IGF2, IGF2BP1, IGFBP3, IGFBP4, IKBIP, IKZF2, IL17D, IMPA1, IMPA2, IMPDH1, INCA1, INO80E, IPO8, IQCB1, IQSEC1, IRF2, IRF2BP2, IRF3, ISYNA1, ITGA10, ITGA6, ITPRID2, ITPRIP, IVD,
IVNS1ABP, JADE1, JAG1, JAK2, JKAMP, JRK, KAT2A, KAT6A, KAZALD1, KCMF1, KCNAB2, KCNAB3, KCNG1, KCNJ14, KCNN4, KCTD11, KCTD12, KCTD15, KCTD2, KDM1A, KDM4A, KHDRBS3, KIAA1549, KIF14, KIF18B,
KIF22, KIF23, KIF26A, KIF5B, KIF5C, KIF7, KIF9, KLF16, KLF4, KLHDC10, KLHDC4, KLHL26, KMT5A, KNTC1, KPNA3, KRT15, KRT18, LAG3, LAMC3, LARS2, LAS1L, LATS1, LBHD1, LBR, LCA5,
LDHA, LEPROT, LETM1, LIAS, LIG1, LIG3, LIME1, LIN28B, LIN52, LNPK, LPAR2, LPIN3, LRFN1, LRP8, LRRC23, LRRC45, LRRC47, LRRC49, LRRC58, LRRFIP1, LSM11, LSM14A, LTB4R, LTO1, LUC7L,
LUC7L3, LY6G5B, LYAR, LZTFL1, MACF1, MAD2L1, MAEA, MAF1, MAGEA1, MAGEA10, MAGEA11, MAGEA12, MAGEA2, MAGEA2B, MAGEA3, MAGEA4, MAGEA6, MAGEA8, MAGEA9, MAGEA9B, MAGOHB, MAMDC4, MAML3, MAP1B, MAP3K4,
MAPK1, MAPK9, MAPKAP1, MARCHF4, MARCHF5, MARCKSL1, MARS1, MARVELD1, MAT2A, MAT2B, MBNL1, MBNL3, MBOAT2, MBP, MC1R, MCFD2, MCL1, MCM10, MCM2, MCM3, MCM4, MCM5, MCM7, MCM8, MCTS2,
MCUB, MDFIC, ME2, MEAF6, MEAK7, MED10, MED12, MED13, MED24, MED25, MED4, MEIOB, MERTK, METTL16, METTL17, METTL22, METTL9, MFAP3, MFF, MICA, MICAL2, MICAL3, MICB, MID1IP1, MIMS1,
MIS18BP1, MIX23, MKKS, MKS1, MLEC, MLLT3, MMD, MMGT1, MMP14, MMP16, MMS22L, MN1, MND1, MNS1, MOCOS, MOGS, MOK, MORC2, MPHOSPH9, MRE11, MROH6, MRPL18, MRPL19, MRPL4, MRPL42,
MRPL52, MRPS12, MRPS18B, MRPS2, MRPS26, MRPS35, MRRF, MRTO4, MSN, MSTO1, MT1X, MT2A, MTA2, MTCL2, MTERF3, MTFP1, MTHFD1L, MTHFD2, MTPN, MTX3, MUC1, MUTYH, MYADM, MYBBP1A, MYBL2,
MZT1, NAB1, NARS1, NASP, NCAPD3, NDC1, NDFIP1, NDOR1, NDUFS4, NEDD8, NEIL2, NET1, NETO2, NFAT5, NFATC2IP, NFIA, NFIB, NFIC, NFXL1, NHERF1, NICN1, NIF3L1, NLE1, NLGN2, NOC2L,
NOC4L, NOG, NOLC1, NOP2, NOP56, NOP58, NOTCH1, NPAS2, NPM1, NPTN, NQO1, NRARP, NRAS, NRDC, NRF1, NRGN, NRIP1, NRM, NSA2, NSMAF, NSUN2, NT5DC2, NT5M, NTMT1, NTSR1,
NUAK1, NUDC, NUDT1, NUDT15, NUDT3, NUP160, NUP58, NXN, OAS3, OBSCN, ODC1, ODF2, OGFRL1, OMA1, ORC1, ORC2, ORC5, OSBPL1A, OSGIN2, OTUD3, OTUD5, OTUD6B, P3H4, PABIR2, PABPC1L,
PABPC4, PACSIN2, PAICS, PAK2, PAQR6, PARP4, PASK, PATZ1, PAWR, PAXBP1, PAXIP1, PAXX, PCLAF, PCNA, PDXDC1, PDXDC2P, PER2, PEX6, PFAS, PFDN1, PFDN6, PFKP, PFN1, PGAM5, PGGHG,
PGRMC1, PHB2, PHC1, PHC3, PHF5A, PHGDH, PHLDA1, PHLDA2, PHLPP2, PIDD1, PIF1, PIGM, PILRB, PIM3, PITHD1, PITPNA, PITPNB, PITPNC1, PKMYT1, PLCB4, PLCXD1, PLEKHA1, PLEKHA5, PLK1, PLOD3,
PM20D2, PMAIP1, PMEPA1, PMM2, PMPCA, PNN, PNO1, POC1A, PODXL, POLA1, POLD1, POLD2, POLDIP2, POLDIP3, POLE3, POLG, POLQ, POLR1G, POLR2C, POLR2D, POLR3F, POLR3K, POMK, POP7, POU2F1,
PPIA, PPM1F, PPM1G, PPP1R13L, PPP1R14A, PPP1R26, PPP1R35, PPP1R8, PPP2R3B, PPP4R1, PPRC1, PPTC7, PRDM8, PRELID1, PRIM1, PRIM2, PRKAA1, PRKCD, PRKCI, PRMT3, PRMT5, PROSER1, PRPF38B, PRPF4, PRPF40B,
PRPS1, PRPS2, PRR11, PRR22, PRRT1, PRRX2, PRSS53, PRXL2B, PSAT1, PSD3, PSMC1, PSMC3IP, PSME3, PSME3IP1, PSRC1, PTBP1, PTER, PTGES3, PTMA, PTMS, PTPN11, PTPN12, PTPRF, PTPRZ1, PTTG1,
PTTG2, PTTG3P, PURB, PXN, PYCR1, PYGL, R3HCC1, R3HDM4, RAB18, RAB1A, RAB23, RAB36, RAB3IP, RAB8B, RAD18, RAD21, RAD23B, RAD51, RAD51C, RAN, RANBP1, RAP1GAP2, RAP2A, RAPGEF1, RAPGEFL1,
RASA2, RASSF3, RASSF7, RBFOX2, RBM14, RBM14-RBM4, RBM17, RBM24, RBM28, RBM38, RBM39, RBM42, RBMX, RBMX2, RCC1, RCC2, RECQL4, REPIN1, RERE, REST, REXO4, RFC2, RFC3, RFC4, RFC5,
RFK, RFWD3, RFX3, RGL2, RGMB, RGP1, RGS19, RHBDD1, RHOT1, RHOT2, RHPN1, RIBC2, RIPOR1, RIT1, RMI1, RMI2, RMND5A, RNASEH1, RNASEH2A, RND3, RNF111, RNF126, RNF168, RNF182, RNF187,
RNF34, RNPEP, RNPS1, ROCK2, RPGRIP1L, RPL10A, RPL22L1, RPL24, RPL36A, RPL39L, RPL7L1, RPL8, RPS2, RPS26, RPS26P11, RPS27A, RPS3, RPS8, RPSA, RPSA2, RPUSD1, RPUSD3, RRM2, RRN3, RRN3P2,
RRP15, RRP1B, RRP7A, RRP7BP, RRP9, RSF1, RTCB, RTKN2, RUMY1, RUMY2, RUMY3, RUMY4, RUVBL1, RUVBL2, RXRB, RYBP, RYK, SACK1D, SALL3, SAMD15, SASH1, SBNO1, SCAMP1, SCO1, SDC1,
SEC14L1, SEC24B, SEC31A, SEL1L, SELENON, SENP1, SEPTIN7, SERPINA1, SERTAD2, SESN2, SET, SETD6, SETSIP, SF1, SF3B5, SFPQ, SFSWAP, SFT2D2, SGK1, SGSM2, SGTA, SH3BP2, SH3GLB2, SH3PXD2A, SH3TC2,
SHB, SHOC1, SHPK, SHROOM1, SIAH2, SINHCAF, SIRT5, SIVA1, SIX1, SKA3, SLAIN2, SLBP, SLC12A6, SLC16A3, SLC1A5, SLC25A25, SLC25A26, SLC25A40, SLC25A43, SLC25A5, SLC27A3, SLC2A1, SLC35B4, SLC38A1, SLC3A2,
SLC46A1, SLC66A3, SLC6A9, SLC7A11, SLC7A5, SLC9B2, SLC9D1, SLCO4A1, SLF1, SLIRP, SLMAP, SLX4, SLX9, SMAD2, SMAGP, SMC2, SMG7, SMIM13, SMU1, SMURF2, SMYD4, SNAPC4, SNRNP70, SNRPA, SNRPB,
SNTB2, SNU13, SNX27, SOCS5, SORBS3, SORCS2, SOS1, SOWAHC, SOX9, SP1, SPA17, SPACA6, SPATA13, SPATA33, SPATC1L, SPATS2, SPC25, SPHK2, SPIN4, SPIRE1, SPOPL, SPPL2B, SPRYD7, SPTSSA, SRRT,
SRSF1, SRSF2, SRSF4, SRSF7, SSRP1, SSU72, ST6GAL1, STAG2, STAG3, STARD3, STC2, STIL, STIP1, STK24, STMP1, STOML2, STRIP1, STX1A, STX6, SUGP2, SURF4, SYCP2, SYNCRIP, TAB2, TAB3,
TACC3, TAF1C, TAF1D, TAF9B, TAGLN2, TALDO1, TARBP1, TARBP2, TARS1, TBC1D15, TBCC, TBL3, TBP, TCEA2, TCEANC2, TCF12, TCF19, TCFL5, TCOF1, TCP1, TCP11L1, TCTN1, TCTN2, TDRP, TEAD4,
TEDC1, TEDC2, TELO2, TENT2, TEPSIN, TERT, TESMIN, TFDP1, TFDP3, TGFBRAP1, TGM2, THADA, THAP11, THAP12, THAP4, THOC3, THOC5, THUMPD1, TICRR, TIGD5, TIMCC, TIMM9, TJP2, TK1, TLE3,
TM4SF1, TMEM107, TMEM164, TMEM170B, TMEM177, TMEM184B, TMEM208, TMEM209, TMEM231, TMEM250, TMEM38A, TMEM64, TMEM65, TMEM88, TMEM97, TMOD3, TMPO, TMSB10, TMTC4, TNFRSF25, TNNT1, TOMM20, TOMM22, TOMM40, TONSL,
TOP1, TOP2A, TOPBP1, TOPORS, TOR1A, TPM3, TRA2B, TRAM2, TRAPPC10, TRIM27, TRIM28, TRIM65, TRIM69, TRIP13, TRMT1, TRMT2B, TRO, TROAP, TSHZ3, TSKU, TSPAN5, TSPYL4, TSSK6, TTC7B, TTF2,
TTI1, TTL, TTLL12, TTLL4, TUBA1B, TUBA1C, TUBB, TUBB4B, TUBB6, TUBE1, TUBG1, TWF2, TWNK, TXLNG, TXNL4B, TYMS, TYSND1, UBAC2, UBALD2, UBE2C, UBE2G2, UBE2K, UBE2M, UBE2Q1, UBE2S,
UBE2Z, UBFD1, UBIAD1, UBL3, UBL7, UBN1, UBQLN4, UBXN2A, UBXN2B, UCHL1, UCK1, UGP2, UHMK1, UHRF2, ULK1, UPP1, URB2, USP10, USP12, USP22, USP36, USP37, USP43, UTP14A, UTP14C,
UVSSA, VAMP7, VANGL1, VARS2, VDAC2, VEGFA, VIPR1, VKORC1L1, VOPP1, VPS52, WDR12, WDR27, WDR4, WDR46, WDR5, WDR54, WDR74, WDR77, WDR90, WNT3, WNT9A, WRAP53, WRAP73, WSB2, WWP2,
XPNPEP3, XPOT, XRCC2, XRCC3, XTBD1, YBX2, YEATS2, YJEFN3, YWHAG, ZBED4, ZBTB12, ZBTB14, ZBTB2, ZBTB38, ZBTB5, ZC3HAV1L, ZDHHC14, ZDHHC23, ZDHHC7, ZEB1, ZFAND3, ZFP30, ZFP41, ZFP82, ZFYVE9,
ZGRF1, ZIK1, ZMAT1, ZMYND19, ZNF148, ZNF180, ZNF185, ZNF267, ZNF268, ZNF275, ZNF281, ZNF32, ZNF358, ZNF384, ZNF395, ZNF484, ZNF486, ZNF506, ZNF513, ZNF551, ZNF557, ZNF558, ZNF582, ZNF639, ZNF679,
ZNF689, ZNF692, ZNF722, ZNF735, ZNF764, ZNF836, ZNF839, ZNF841, ZNF878, ZNF880, ZWINT, ZXDA, ZXDB, ZYG11A, ZYX
